Organism: Xenopus tropicalis
Source: Gene Ontology annotations
Aspect: molecular function
Evidence codes: IBA biological aspect of ancestor; IEA electronic annotation

Genes annotated directly (2):
- mars1 (methionyl-tRNA synthetase 1): enables, IEA; IBA
- mars2 (methionyl-tRNA synthetase 2, mitochondrial): enables, IEA; IBA

GO term: methionine-tRNA ligase activity
Catalysis of the reaction: ATP + L-methionine + tRNA(Met) = AMP + diphosphate + L-methionyl-tRNA(Met).
Identifier: GO:0004825
Synonyms: methionyl-tRNA synthetase activity
Parent terms: is a aminoacyl-tRNA ligase activity
